GO term: mating behavior
Species: Sus scrofa
Database: Gene Ontology annotations
Description: The behavioral interactions between organisms for the purpose of mating, or sexual reproduction resulting in the formation of zygotes.
Identifier: GO:0007617
Synonyms: mating behaviour
Parent terms: is a reproductive behavior
Child terms with annotated genes: copulation (2); female mating behavior (1)
Aspect: biological process
Evidence codes: IBA biological aspect of ancestor; IEA electronic annotation; ISS sequence or structural similarity

Genes annotated directly (3):
- APP (amyloid beta precursor protein): involved in, ISS
- TH (tyrosine hydroxylase): involved in, IBA
- MAPK8IP2 (mitogen-activated protein kinase 8 interacting protein 2): involved in, IEA

Further genes annotated to more specific terms (3):
OXTR, SERPINA5, SPAI-2
